Organism: Caenorhabditis elegans
Source: Alliance of Genome Resources curated wild-type expression

Genes expressed here (3):
- egl-18 (Putative transcription factor egl-18): (Nematoda Life Stage, in situ reporter) PMID:11532911
- elt-6 (Transcription factor elt-6): (Nematoda Life Stage, in situ reporter) PMID:11532911
- ten-1 (EGF-like domain-containing protein;Teneurin-1;Tox-GHH domain-containing protein): (Nematoda Life Stage, in situ reporter) PMID:15936327

Structure: ABprppappa
embryonic cell
Identifier: WBbt:0006617
Parent terms: is a embryonic cell
